# regulation of synaptic vesicle endocytosis (GO:1900242)

Organism: Drosophila melanogaster
Source: FlyEnrichr library GO Biological Process GeneRIF Predicted zscore
Set type: genes predicted for the term from their co-expression with genes already linked to it

Genes (100):
14-3-3zeta, 2mit, 5-HT1A, 5-HT2B, Ace, Actbeta, Ae2, AGO1, Alk, aPKC, Aplip1, Appl, Atg1, bchs, brp, Cadps, CaMKII, CASK, chn, cmpy, Cow, cpx, Csp, ctp, Dap160,
DIP2, dlg1, Dop1R2, Drep4, Dscam2, eIF4EHP, elav, Eph, ey, Fak, Fcp1, fred, futsch, fwe, g, Galphao, Gfrl, Hcs, hook, Hs3st-A, Hs3st-B, inaE, jeb, Kap3, Klp64D,
Klp68D, lap, Lar, Lis-1, Lrp4, Lrrk, mei-P26, mGluR, miple1, Mkk4, Nep3, Nf1, Nlg2, nSyb, nwk, Oamb, Octalpha2R, pan, Pc, Pka-C1, Plc21C, pre-mod(mdg4)-AD, pum, Pur-alpha, Pvf3,
Rab3, RabX4, Rbfox1, Rbp, RhoGAPp190, rut, S6kII, Schip1, Sema1a, Shal, shep, shi, Snap25, sNPF, Sxl, Syn, Syt1, Syt4, Ten-a, tow, toy, unc-104, unc-13, wdb, Zyx
